Cell type: Natural killer cell, Bone, Osteosarcoma
Species: Homo sapiens
Database: CellMarker 2.0
Cell Ontology: CL:0000623
Papers: Single-cell RNA landscape of intratumoral heterogeneity and immunosuppressive microenvironment in advanced osteosarcoma. Nature communications 2020 (PMID 33303760)
Tissue: Bone
Condition: Osteosarcoma

Marker genes (3):
- CD3D (CD3 delta subunit of T-cell receptor complex): experiment (PMID 33303760)
- IL7R (interleukin 7 receptor): experiment (PMID 33303760)
- NKG7 (natural killer cell granule protein 7): experiment (PMID 33303760)
